Transcription factor: ZNF524 (zinc finger protein 524)
Species: Homo sapiens
Database: ChEA3 tissue library, other lower GI
Content: genes co-expressed with the factor in samples of this tissue

Co-expressed genes (300):
MVB12A, GFUS, AURKAIP1, NR1H2, DDRGK1, TMEM219, ALKBH7, PRDX5, COX5B, FBXL15, TSPO, ARSA, SCAND1, EDF1, MCRS1, MRPL54, RPS19BP1, UBL5, COX4I1, COX6A1, DDT, BLOC1S1, ZNF593, COX8A, HINT1,
MIEN1, RNF181, FAM234A, ARF5, ZNHIT1, GPR108, NDUFS7, NDUFS3, MRPL34, CIB1, H2AJ, NAPA, MRPL28, MPND, FAU, CLPP, ADRM1, MRPL38, MIF, SSU72, SPSB3, TECR, ZNF787, GPS1, COX7A2,
ATP6V0B, CISD3, CPTP, NDUFB7, CIAO2B, IRF7, PQBP1, NDUFB10, COPE, ZFPL1, CHMP2A, FKBP2, MRPL23, PEX39, NDUFA13, SPATA2L, GUK1, TEX264, ABCB8, TST, UQCC3, CRIP2, SH3BGRL3, GSTP1, FAM32A,
GPX4, SHARPIN, SSNA1, EIF1, PPP1CA, GNG5, GPAA1, COA3, WDR13, DDA1, METTL26, ROMO1, RHOC, MRPS12, SGTA, SELENOW, TRADD, MRPL52, UQCR11, SSR4, NOSIP, SIGIRR, PPDPF, POLRMT, C19orf25,
PLEKHJ1, MRPL53, UQCR10, MICOS13, FIS1, ATP5F1D, MVD, FAAP20, AKR1A1, VPS28, RPS15, TXN2, SMDT1, POP7, MRPL55, INPP5K, NDUFA2, NDUFA11, TMEM208, NT5C, TRAPPC6A, LAMTOR2, SURF2, ANAPC15, NOP10,
CCDC107, GNB2, LYPLA2, RHBDD2, SART1, MED16, PMF1, FAM50A, CLTB, IDH3G, UQCRQ, YIPF2, PCBD1, TOM1, WDR18, NME3, HRAS, ANTKMT, NDUFS6, ARL2, APRT, C19orf53, NELFE, ERP29, MAP1S,
DCXR, ZNF408, ELOB, NUDC, MRPL41, RELA, MRPL2, POLR2L, POLD4, NDUFS8, HSF1, C11orf98, ANAPC11, BCAP31, SIL1, CNPY3, RALY, UBE2J2, PMM1, TXNDC17, CENPB, MAF1, REX1BD, RNASEK, COX7C,
CHID1, FAM174C, CCDC124, ATP6V1F, NDUFB11, RFX1, MRPL27, PTGES2, CRIP1, ZNRD2, GEMIN7, PRKRIP1, NDUFS5, GCAT, CCDC12, CDK2AP2, COX14, MPST, SLC39A3, DPM3, THAP7, MTG1, KIF22, GPX1, MRPL57,
STAP2, BORCS6, NAA38, DNAJC4, TRAPPC5, ATP5MF, COQ4, NAPRT, ATP5F1E, ZDHHC12, RPL36, TALDO1, TP53I3, ACOT8, UBA52, OCEL1, ALG12, NSUN5, PSMB3, CCDC159, LRWD1, NDUFA6, OXLD1, BRICD5, NDUFA12,
NDUFB8, DDX56, NUDT8, TMEM258, BTF3, SELENOO, NDUFA3, TIMM13, NDUFB4, DNAJC17, KRTCAP2, DYNLL1, RPL26L1, PSMB10, BLVRB, MRPL58, UQCRC1, DDX54, TIMM17B, OTUB1, RPP21, NDUFB2, CORO1B, FKBP8, ZMAT5,
TMEM141, POLR2J, CAPN1, EIF3G, POLR2I, MRPL20, S100A11, POP4, GPANK1, MRPL14, HMOX2, MRPL12, FLAD1, RHBDD3, CCS, SELENOH, FMC1, ARPC1B, RBCK1, SLC75A1, MRPS24, GSDMD, NAA10, ARFGAP2, NDUFA7,
LMAN2, SNRPD3, CSTB, HDDC3, PMVK, TIGD5, NDUFB9, HDHD3, NAXE, TBL3, EIF4EBP3, OST4, CLASRP, ARHGDIA, AP2S1, NDUFC1, YDJC, RABAC1, CIAO3, RUVBL2, COX6B1, CHLSN, CUTA, TCF25, IFI27
